Disease: Emery-Dreifuss muscular dystrophy 5, autosomal dominant
Species: Homo sapiens
Database: GenCC gene-disease validity submissions
Identifier: MONDO:0013072

Genes (1):
- SYNE2 (spectrin repeat containing nuclear envelope protein 2): limited (autosomal dominant, Ambry Genetics); limited (unknown, Labcorp Genetics (formerly Invitae)) PMID:17761684 PMID:32184094

Shown not to apply (1):
- SYNE2 : no known disease relationship (autosomal dominant, Illumina) PMID:17761684 PMID:31840275
